# COPPER TOXICOSIS, IDIOPATHIC

Organism: Homo sapiens
Source: Enrichr library DisGeNET
Set type: genes associated with a disease
Resource: https://www.disgenet.org

Genes (9):
- ABCC11 (ATP binding cassette subfamily C member 11)
- ABCC8 (ATP binding cassette subfamily C member 8)
- CADM1 (cell adhesion molecule 1)
- CHGA (chromogranin A)
- KRT18 (keratin 18)
- KRT8 (keratin 8)
- S100A8 (S100 calcium binding protein A8)
- S100A9 (S100 calcium binding protein A9)
- TLR4 (toll like receptor 4)
